Organism: Homo sapiens
Source: Enrichr library Rummagene signatures
Set type: gene sets mined from supplementary tables of open-access papers
Resource: https://rummagene.com/

Labelled down (410):
ACADM, ACD, ACOX2, ACTL6A, ACTR1A, ADAM15, ADCY3, ADGRG1, ADI1, ADM2, ADORA2B, AGPAT5, AGR2, ALDH3A2, ANKRD52, AP1S2, AP2M1, AP2S1, AP3M1, AP3M2, APEX2, APH1A, API5, APP, ARAF,
ARHGAP1, ARL4A, ARL5B, ARL6IP6, ARL8B, ARMCX2, ARPC5, ARPP19, ARV1, ASNS, ATF4, ATG9A, ATP1B3, ATP5PB, ATP6V0A2, ATP6V0E1, ATPSCKMT, AZI2, B4GALT3, BABAM2, BEX1, BEX2, BLOC1S5, BTBD3, CANX,
CAPN2, CAV1, CCDC59, CCNA2, CCNB1IP1, CCNDBP1, CCNG1, CCT5, CD99L2, CDC14B, CDC14C, CDCA7, CDK19, CDK4, CDK6, CDKN1B, CEBPG, CENPQ, CEP55, CEP85, CERS2, CERS6, CGGBP1, CHMP2B, CHRAC1,
CISD2, CKAP2, CKS1B, CLASP2, CLDND1, COQ9, COX7A2L, CPSF4, CREB3L2, CREB5, CREG1, CTDSPL, CTH, CTSB, DAAM1, DCAF7, DDIT4, DDX21, DDX60, DENND10, DENND10P1, DENND6A, DHX40, DIP2B, DNAJC10,
DNAJC25, DNAJC25-GNG10, DNM1L, DPAGT1, DSG2, DTL, DUT, E2F5, E2F6, ECE2, EDEM1, EEF1A1, EEF1A1P5, EFCAB14, EIF2S2, EIF3J, ELAVL1, ENPP4, EPCAM, ERI1, ERLIN1, ERO1A, EXOC6, EZH2, FEM1A,
FERMT1, FERMT2, FGFRL1, FKBP1A, FKBP1C, FUBP3, G6PC3, GALC, GCLC, GFM1, GINS3, GJB2, GLCE, GLUD1, GLUD2, GNG10, GNPDA1, GOLIM4, GPT2, GPX8, GRN, GRPEL2, GSAP, GXYLT1, H1-10,
HACL1, HAUS4, HDAC1, HEATR1, HEG1, HERC6, HINT3, HMBS, HMGN2, HNRNPC, HNRNPCL1, HNRNPCL2, HNRNPCL4, HNRNPH3, HNRNPUL1, HOXC8, HPCAL1, HSD17B10, HYOU1, IARS1, ID1, IFI44, IFIT1, IFIT1B, IFIT2,
IGFBP1, IGFBP3, IL11, IL24, ISG15, ISG20, ISG20L2, ITPRIP, JPT1, KCTD9, KDSR, KRT81, KRT86, LCP1, LEF1, LHFPL2, LMAN2L, LNPK, LRRC58, LSM10, LSM2, LTA4H, MACF1, MAD2L2, MAK16,
MAP3K7, MAPKAPK3, MCM3, MCM5, MCRIP1, MEA1, MED19, MET, MICA, MICB, MIEF1, MKKS, MKX, MMS19, MNS1, MSN, MTDH, MTHFD2, MTMR6, MYNN, NAA50, NABP2, NAP1L1, NASP, NDC1,
NEDD4, NELFCD, NEU1, NFYA, NIBAN1, NKIRAS2, NOTCH1, NQO1, NR2C2AP, NUP153, NUP62CL, NUTF2, OAF, OASL, OSBPL9, OTUB2, P3H2, PABIR2, PAPOLA, PAPSS2, PARN, PCK2, PCOLCE2, PDLIM7, PEF1,
PFKFB3, PGRMC2, PHGDH, PHTF2, PIGW, PIM1, PLAU, PLEKHA1, PMPCA, PNPO, POLD3, POLR2L, PPP1R11, PRDM4, PREPL, PRKAG1, PRKAR1A, PRSS1, PRSS2, PRSS3, PRSS3P2, PSAT1, PSMD5, PSME3, PSME3IP1,
PTP4A2, PTPRG, PTPRU, PURB, PXDN, PYCR1, PYGB, PYGL, QDPR, RAB10, RAB21, RAB31, RAD50, RALA, RAVER2, RBM12, RCC2, REEP5, RFC5, RNF4, RPIA, RPL14, RPL22L1, RPL23A, RPL6,
RPL9, RPLP0, RPLP0P6, RPLP1, RRAS2, RRP12, S100A16, SCCPDH, SDAD1, SEH1L, SEL1L3, SGPP1, SH3D19, SH3GL1, SHMT1, SIAH2, SINHCAF, SKP1, SLC10A3, SLC1A5, SLC25A13, SLC25A36, SLC25A38, SLC29A1, SLC35A4,
SLC35G1, SLC38A1, SLC38A2, SLC3A2, SLC49A4, SLC7A11, SLC7A5, SLC8B1, SLC9A1, SLC9A6, SNIP1, SNRPD1, SNX12, SNX17, SPG21, SRA1, SRC, SRI, SRP72, SRPRB, SSR2, ST6GAL1, STEAP1, STEAP1B, STK26,
STK39, STK4, STK40, STMN1, STRAP, STX6, SURF4, SYNCRIP, TACSTD2, TAP2, TARBP2, TCF3, TCTN3, TENT5A, TEX10, TFAM, TGFBI, TGFBR2, THAP12, TM2D3, TMED2, TMEM181, TMEM97, TMPO, TMTC3,
TNFRSF12A, TPBG, TRAM2, TRAPPC6B, TRIB3, TRIM26, TRPC4AP, TSEN15, TSKU, TTL, TUBA4A, TUBB, TUFT1, UBE2L3, UBE2L5, UGT8, USP3, USP39, VAMP3, VCL, VEGFA, VPS26A, VPS36, WARS1, WASF3,
WASHC5, WRN, XBP1, XPO5, XRCC6, YWHAZ, ZC3H15, ZMPSTE24, ZNF706, ZZZ3

Set: PMC5573726-41598 2017 10189 MOESM1 ESM.xlsx-miR-34b Down Reg genes-ILMN Gene
Study: PMC5573726
